tetrahydrofolate metabolic process
Macaca mulatta, Gene Ontology annotations

The chemical reactions and pathways involving tetrahydrofolate, 5,6,7,8-tetrahydrofolic acid, a folate derivative bearing additional hydrogens on the pterin group.

Identifier: GO:0046653
Synonyms: tetrahydrofolate metabolism
Parent terms: is a folic acid-containing compound metabolic process
Child terms with annotated genes: 10-formyltetrahydrofolate metabolic process (4); tetrahydrofolate biosynthetic process (16)
Aspect: biological process
Evidence codes: IBA biological aspect of ancestor; IEA electronic annotation

Genes annotated directly (3):
- MTR (5-methyltetrahydrofolate-homocysteine methyltransferase): involved in, IBA
- SHMT1 (serine hydroxymethyltransferase 1): involved in, IBA; IEA
- SHMT2 (serine hydroxymethyltransferase 2): involved in, IEA; IBA

Genes annotated directly: involved in, IEA (5):
- F6SNN4
- MTHFD2 (methylenetetrahydrofolate dehydrogenase (NADP+ dependent) 2, methenyltetrahydrofolate cyclohydrolase)
- DHFR (dihydrofolate reductase)
- MTHFS (methenyltetrahydrofolate synthetase)
- DHFR2 (dihydrofolate reductase 2)

Further genes annotated to more specific terms (10):
- ALDH1L1 (aldehyde dehydrogenase 1 family member L1)
- ALDH1L2 (aldehyde dehydrogenase 1 family member L2)
- FOLR1 (folate receptor alpha)
- GCH1 (GTP cyclohydrolase 1)
- MTHFD1 (methylenetetrahydrofolate dehydrogenase, cyclohydrolase and formyltetrahydrofolate synthetase 1)
- MTHFD1L (methylenetetrahydrofolate dehydrogenase (NADP+ dependent) 1 like)
- MTHFD2L (methylenetetrahydrofolate dehydrogenase (NADP+ dependent) 2 like)
- MTHFR (methylenetetrahydrofolate reductase)
- SLC46A1 (solute carrier family 46 member 1)
- TYMS (thymidylate synthetase)
